Organism: Danio rerio
Source: FishEnrichr library GO Molecular Function 2018
Set type: genes annotated to a Gene Ontology molecular function

Genes (21):
grm6a, grm8b, si:ch211-251b21, grid2, grm1a, grm8a, grm2a, grik4, grm6b, grik5, grm3, si:dkey-183j2, grm5b, grm1b, grid1a, grik1b, grm4, grm5a, grid1b, grm2b, grik1a

Set: glutamate receptor activity (GO:0008066)
